Gene list: BCLAF1_K562_hg19_2
Species: Homo sapiens
Database: Harmonizome dataset ENCODE Transcription Factor Binding Site Profiles
Set type: transcription factor binding site profile
Association: gene-transcription factor binding site profile associations by binding of transcription factor near transcription start site of gene in cell line
Measurement: transcription factor DNA-binding by ChIP-seq

Genes (1862):
RPS8, PNRC2, DMTF1, RGP1, BPHL, B4GALT7, NAT10, ASCC3, H2AC20, ZNF425, UBQLN4, H1-3, SSBP1, MST1, SH2B1, CNOT2, NR2C2, ZZZ3, ARID4B, EXO1, SNORD46, SNORD54, ST7L, USP14, ACYP2,
EEFSEC, NVL, PXK, THUMPD3, CHD2, SPHK1, SNORD88A, MIR3175, SNORA50C, GORASP2, SNORD4B, NSD3, TMEM267, STX18, PTGES2, HNRNPDL, WDR36, MICOS13, RFC2, STRADB, GFI1B, CHMP2A, YBEY, SRSF11, NDUFC2-KCTD14,
BHLHE40, KCTD20, MAP2K5, DDX39B, MTHFD2L, HDLBP, SNORD25, NOL8, MDC1, BANF1, ARHGEF12, HEMK1, H2AC11, METAP2, PRRG2, SAV1, H3-3B, EIPR1, H3-3A, FBXW2, H2AC16, SLC25A10, MIR4530, FTL, EEF2K,
SNORD34, DTWD1, ACTR2, ZBTB37, ACTMAP, SH3BP5L, ERI1, KDM1A, MIR636, C8orf76, CEP95, RAB5A, LINC01465, PEMT, WDR55, IST1, RPL10, RRM2, C8orf82, RPL3, POT1, PXT1, SLC1A5, MIR4488, FABP5P3,
LRWD1, ANKRD39, KATNA1, RPL36A, HYCC2, LDLR, XRN1, MIR4745, COA5, ISY1, C6orf89, MAK16, TEDC1, LRRC59, LRRC40, RNF130, MIR4258, SNORD45A, UGGT1, H2AX, MRPS23, ARL8B, PDE8A, CCDC88A, SNORD30,
SNORD81, NAA20, CLCN3, GTPBP2, CEP290, RFX3, CREM, FKBP2, PCBP2, CAHM, TTC14, CENPN, MCEE, DNAJC11, PRICKLE4, SUPT3H, EP400, C8orf33, H4C4, CPSF7, SNORD83B, CSTPP1, HEXIM1, DCAF6, CSTF3,
LOC100506083, SLC9A1, HUS1, SLC30A6, SNRPG, CDK6, PIH1D2, ZNF436-AS1, HCFC1, ZSCAN25, CUL1, SNRPD1, RNF126, H2BC8, RPL23A, ZSCAN12, RPS26, TIMM29, MRPL3, C5orf24, TMEM14B, SNORA33, FBXO30, ADAMTS3, NUDT5,
EPN1, H2BC21, RPS14, H2AC8, ZNHIT2, MCAT, AP4B1, TMEM41A, SNORD88B, SBDSP1, THOC6, LRRC37A3, XTBD1, NPLOC4, HIKESHI, UQCC6, ERRFI1, USP5, PPRC1, HLCS, CCNL1, TOR4A, BRF2, MRPL30, SLC25A21,
LDB1, PYGO2, NFE2L2, PTPA, WEE1, STRN3, TYW1B, IPO13, POLR2A, FUS, H2AC18, CANX, PLAGL1, ATP6V1G2, AAAS, TPT1, GNG5, TERC, WARS1, TUBGCP3, GFM2, SRSF10, SLC39A13, PRKAB1, SMARCD2,
AGBL3, FUBP1, PAK1IP1, RFK, LINC00339, CHTOP, PEX3, BAZ1B, MAN1A2, NOP56, MIR92A1, SNHG11, PRCC, MIR3656, MTR, BAG2, LOC153684, QKI, TIMMDC1, USPL1, HMX3, VDAC2, ZNF767P, MTHFD2, LAMTOR5,
INTS1, RPP25, SHARPIN, MIDN, ADRM1, NKIRAS1, MRPS31, AGGF1, TADA1, PAXBP1, SNAP47, MIR3649, SNORD68, RRP1B, RNF44, PRPF38B, APEH, LINC00115, UBL7, MFAP3, RPS12, OTUD7B, RTEL1, AMFR, YY1,
ZNF75A, CCDC152, RANBP9, GNAI3, PAXIP1, APOM, ZKSCAN4, FBXO8, ANPEP, TET1, KLHL18, ATG5, FAM227B, ATP5PF, CFL1, HTR5A, NDUFB7, H4C2, H2AC25, HNRNPH3, SNORA17B, MNT, ATAD2B, SNORA78, GTF2H3,
H1-4, POLG, LOC440600, TRDMT1, ZC3H10, PDCD6IP, ZFAT, COX16, DGAT1, GEMIN7, FPGS, MPC2, APRT, AAR2, DCUN1D5, INVS, DDX1, MRPL39, MIR21, WDR74, MAPKAPK5, MTG1, EAF1, RPS2, NADK2,
EFCAB7, LOC256880, PLXNB3, MKRN2, PHIP, ZBTB11, RESF1, MIR106B, EPM2A, RAPGEF6, STAM2, HNRNPU, TRIM59, NKIRAS2, CBX5, PCYT1A, TUBA1B, JUND, EMG1, WDFY1, MTFR2, LIN9, DNAJC25, NDUFAF1, SMIM13,
DUS1L, TRAPPC12, LINC01547, DRC8, IBA57, FUBP3, SCO2, SCARNA2, MIR3189, PPP1R12C, SP3, SUPV3L1, NSUN2, OR2L13, NOP2, AP2S1, ZSCAN22, CSAD, B3GALT4, CHPF, NUDCD1, RHOBTB3, MRPL1, JPX, DPH7,
HDAC2, IDUA, LZIC, ZBTB2, TDRD7, NEAT1, WDR70, H2BC17, TAF1D, DHRS13, PTGES3, SBDS, FBXO5, SRFBP1, TOR1AIP1, CAB39, ARF1, XPOT, MPDU1, LIG1, PLK3, OSBPL8, MIR1915, RMND1, JAGN1,
RBM17, DPM3, PDCD6, COQ4, GNB4, SNX19, LUZP6, LMAN2, SNAPC5, SNORD80, PCBD2, TMEM64, BSDC1, TRAPPC4, SNORD55, OPA1, HSPD1, DNAAF2, SURF6, HNRNPA1, SF3A3, RSBN1, JUNB, PCMT1, SDHAF2,
HAUS4, NSL1, THEM4, PCM1, ARF4, NFATC3, DNAJC2, SNORD75, TTLL12, MAPKAPK5-AS1, PPP1R14B, MAPK1IP1L, ERCC5, PSMC2, RPL23AP53, RPLP2, TTI2, ZNF335, SSBP4, JADE2, TUBA1C, C9orf43, HECTD3, VMA12, UBE2N,
LOC389247, PLK4, SPHK2, POLR3D, SNORD57, MGAT4B, GSTCD, CD68, STRN, IFT46, ARFRP1, TOMM20, LOC100131564, PCID2, SRRT, YARS1, H2AC21, ZKSCAN8, MBNL1, GET4, SLC35A4, SAMD4B, RTEL1-TNFRSF6B, RNF216P1, MIR25,
SETX, WRNIP1, URB2, DCDC1, RANBP1, PEX13, PLAGL2, ZC3H6, NUDT13, MTFR1L, CYP3A5, RIC8A, MICU1, PRKAB2, TMEM187, SETD2, CPPED1, GLUL, PUSL1, AP2B1, GTF3C5, ZNF35, TSN, BOD1L1, H2BC4,
KIAA0586, PTP4A2, NDUFB10, ARPC5L, GRPEL2, RAB30, BMS1P4, AP4M1, NME1-NME2, KIF27, TAF5L, MPLKIP, EIF3D, ZNF485, PA2G4, ZKSCAN2, LOC652276, BORCS8, NKAPD1, MRPL24, H2AC17, PPIG, COMMD3, ST7-AS1, DCP1A,
EIF4E2, LOC100505549, ING2, ATL3, PRKAR2B, SLC3A2, RO60, LOC145783, CMC2, RWDD3, ST7-OT4, SLC25A40, RRP8, PCSK7, TSPOAP1, DESI2, SNORD28, LOC286190, GPR160, AZIN1, LOC93622, FAM168B, FOXJ3, ATF2, CLASP1,
METTL21A, EDC4, ALKBH2, PRMT7, CDC42SE1, ZNF7, FBXL15, HSPE1, DNAJB14, HNRNPA3, TATDN3, STYXL1, CPSF3, FASTK, TIGD7, TIMM9, GSE1, PSMD11, YIPF2, SNORA67, RPS25, LSM14B, IER2, H2BC15, PCBP1-AS1,
SUPT4H1, GADD45A, HECTD1, ZNF623, DYNLT2, EPC1, RAC1, CPLX2, RFX1, ZFP62, HNRNPA2B1, BACC1, UCKL1, PCIF1, BCAT2, LRRFIP2, YBX1, COPA, ITGB3BP, EIF1B, METTL9, ADNP, SNUPN, SCAF8, HSF2BP,
PCBP1, ILK, MDM2, NR1H3, STAT5B, ING3, IPO4, COMMD2, LNPEP, LRR1, SYNRG, SNHG6, C6orf52, POLR1B, ACP2, RGL2, WDR83OS, CKS1B, COX20, THRB, H2BC9, CDK5, CDC37L1, RPSA, ERMARD,
MTIF2, PIGL, SCAF1, C12orf57, GFM1, SNORD74, HNRNPH1, TMA16, SLC26A1, MDH2, TNIK, KCTD3, PDLIM7, SNORD48, C20orf144, MIR663A, MRPL58, BCS1L, MARCKSL1, CCDC18, EIF1AD, DNAJC25-GNG10, BCLAF1, FRS3, POLR2J4,
PLEKHM3, AUP1, ZSCAN9, ETV4, UBE3C, GPBP1L1, TMTC3, MIR19B1, ANO8, ARL5A, TBK1, H3P6, C17orf75, DRG2, LMNB1, CNOT11, H2BC11, FIBP, ATP5MF-PTCD1, ZNF3, CNOT9, WDR24, TP53I3, RAB34, NDUFA13,
PPP1R35, HNRNPA1L2, MAT2A, RICTOR, SEC13, H2BC12, CALM2, CUL4A, ERCC6L2, S100A13, AURKAIP1, AGPS, C4orf33, TPRKB, SFT2D2, ERBIN, SH3GL1, ZNF184, CIRBP-AS1, RALBP1, SNORA71C, WDR1, ADSS2, FAM133B, BLOC1S6,
IGHMBP2, UQCC1, DCLRE1B, SENP1, SMC2, ATR, LRCH3, JADE1, ZNF410, EXD3, KLF1, CCDC90B, TDP2, NUP205, ARL6IP6, H2AC12, SRD5A1, CTR9, NDUFS7, SMIM19, MIR4519, TMED5, CCAR2, TIGD1, DNAAF5,
UTP11, CDC123, BMS1, CTNNB1, ZNF846, HELQ, CDC73, TOMM22, ACBD5, VTRNA1-2, MACO1, RPL37, RFXANK, MLLT11, LRRC24, RUVBL1, HNRNPF, LMBRD2, VTRNA1-1, HIGD2A, NMNAT1, ASPH, CDIPT, SLTM, GNB1,
CSNK1G2, LOC100507250, NSFL1C, GDAP2, ZNF76, CGGBP1, GTF2H2C_2, ZC3HC1, H2AC14, USP30, ARL6IP1, MIR18A, BRIX1, DCUN1D2, UNC50, NASP, SREK1, JUN, PPIA, LYRM4, SEC24A, PBLD, NDUFS3, PUM3, H3C7,
H1-2, NT5DC3, MIR3648-1, STX10, ANXA5, RHOT2, ZNF596, COIL, LOC100288842, EDEM1, RBM45, FZD1, BCAP29, RNU12, PRSS50, NCLN, CRLF3, SNORA57, MIR4792, MIR4647, CIRBP, AMDHD2, MRPL17, KCTD10, LYSMD1,
CHAF1A, PAIP1, SNORA64, ZRANB2, H3C13, PDCD2, NOXA1, CENPS-CORT, LEMD2, WTAP, MRPL48, BET1L, ASB6, ZNF451, MGME1, MTCH1, DNAJB12, TMEM198, UPF3A, RSAD1, MNAT1, NUDCD2, IFTAP, CXorf58, C1orf53,
ABTB1, FIRRM, EXD1, COPS2, SNORA16A, SELENOH, LYL1, HCFC1R1, MRM1, PIKFYVE, ZNF646, C19orf48P, FAM3C, GGPS1, PPIH, MIR3190, TRMT2A, VRK3, SLC25A5, GTF3C3, CSRNP1, STOML2, ERCC6L2-AS1, ZNF397, FCHSD2,
H2BC26, ZDHHC5, ABCA3, LINC00052, TAGLN2, CRCP, H3C1, PITHD1, SLC33A1, LOC100270746, SON, EIF3B, RBMXL1, UBE2Q1, DDX46, SNX14, DDX11L2, MIR760, LOC644961, CENPP, RNF115, PDS5A, ISY1-RAB43, GAS5, TMED1,
ODR4, COG8, THSD1P1, SYNGAP1, SCNM1, GPBP1, LTN1, TIPARP, ALKBH4, CFAP298, HDDC3, SAMSN1, MRPS16, MDH1, SNORA71D, H2BC18, GDF15, ACADM, RAD1, PUS7, SLC39A3, SKP1, SNORD47, NCBP2, H1-5,
MIR142, ALDH1A2, PRADC1, H2AC15, UTP3, METTL6, HIRA, CSPP1, AP3S2, DNAH14, ATP5MF, NUF2, KLHL21, XKR9, CDC50A, DBF4, CHP1, SEPT5-GP1BB, CLIP1, TNFRSF10A-DT, SEC11A, DHPS, TMEM259, POLR3B, FOS,
RBM25, RIBC1, INO80B, ZNF391, TNFRSF10A, ZNF165, TRMT1, PPME1, TEFM, POM121, RSL24D1, ANKRD40, TSLIG3B, TNPO3, RAD23A, SSBP2, C7orf25, CPEB1, BUD31, SCLT1, REV1, GLI4, TFRC, TVP23B, CRAT,
HSD11B1L, WASH2P, KLF6, RAD23B, NDUFAF3, ABHD5, SMIM8, E2F3, DCTN1, PDCD10, H2BC20P, RPL18, MRPL40, SLC38A2, PDE6D, HMGA1, ANKRD17, SNORD104, PSMG3, GP1BB, HSPA8, ZNF280D, NUFIP2, ZNF770, SLC1A4,
MIR320A, H4C3, PRPF18, GUSB, SMIM20, SYNCRIP, ABHD13, LOC100630918, RP9, FASN, IGF2BP1, ZNF554, AKIRIN2, FANCC, NUTF2, TP53BP2, RAB18, APOO, PRKAG1, MIR4470, MIR4734, ARIH2, SEPTIN2, CHAMP1, ICE1,
DPY19L4, UNC45A, LACTB2, DSTYK, DDX18, SAT1, UBC, H4C12, PSCA, TMEM101, KMT2E, COPS5, YAE1, H2AC19, RPS19, ACAP3, SNORA27, TXN2, LOC100132356, MCCD1, ZNF644, KDM3B, ACOT13, RAP2C, CASC3,
HES4, INTS9, GUCD1, MED23, MIR191, CDKN2C, SMC1A, DDX5, SNORD60, NUP54, MTBP, SEC31A, MIR17, MRPS18C, ZNF786, SGMS1, CYREN, C2CD3, TENT2, ITGB1BP1, PRDX1, ZNF384, CBLL1, MIR1915HG, MTPN,
GALE, H2BC13, NOM1, ZFC3H1, ZNF783, CERS6, SNORA13, USP9X, METTL2B, ESYT2, DALRD3, TIPARP-AS1, DPAGT1, STMP1, NDC1, MRPL38, SRSF2, PRSS30P, SNORD29, YEATS4, TSSK6, DYRK1A, NOLC1, EXOSC3, ARRDC3,
SMUG1, BIRC6, C3orf38, LSM14A, ENOPH1, RB1CC1, ALG13, CACYBP, GIN1, ANAPC5, ZSCAN31, SMG7-AS1, MRPL44, MIR3124, ZCCHC8, DNAJC7, BAX, TBP, U2AF1, TRAF4, IL36B, TCF12, FBXO22, CAPZA1, PIK3R3,
GCLM, RPL13, USP37, THAP2, POLDIP3, MIR17HG, RBM15, RNU11, MUS81, CLCC1, SF3B6, DUSP1, PHF12, DDX3X, RNU4ATAC, CUL7, ANAPC2, MIR933, USP32, H3C2, ALG10, PPP6R1, TRAM2, MTMR9, SACK1D,
EIF5B, ZNF202, ARL2, RAD9B, TYW1, C6orf120, ZNF181, KNSTRN, ZNF510, MRPS10, ZNF668, GSK3A, USP15, PRKAR1B, MITD1, ARL14EP, NRARP, ZNF79, REXO4, GGA1, CCNC, LOC100130691, RRP15, TUT1, CCDC6,
H3C10, ACBD6, NFYA, TEX10, MYL12A, SELENOT, CBX3, TUFM, TRAK2, INTS14, SNORA52, TRIP4, MSL2, NUP107, SNX5, HADHA, TSC22D2, ZNF197, MRPS34, AGK, DR1, JMJD4, SREK1IP1, BTBD1, PIGW,
SNORD12C, SLX9, MLEC, LUC7L2, MAN2C1, YPEL1, ARF6, VPS26C, RSPH3, YTHDF2, HINT1, VKORC1, CBFB, SSR4P1, MCM7, TMPO, LRRC47, ZCWPW1, TMEM185B, CCDC126, SHC1, BANP, RNF168, SNORD42A, BMP2K,
TSTD2, RPL22L1, SCAND1, TMEM222, ACSF3, TPR, NIP7, CCDC7, TMX3, SNORA10, H4C11, MPHOSPH10, BORCS8-MEF2B, MARCHF6, GBA1, MIR20A, SH2B3, MGA, MIR4750, CAMTA1, GLRX2, ZNRF2, ENO1, SNRPA, ZNF696,
POLG2, WDR3, WASL, TPTEP1, TAF12, ITFG2, MTMR4, DPP9, MKRN3, TIGD6, VAPA, SOCS2, COMMD3-BMI1, LYPLA2, NDUFAF4, JRK, SKIDA1, EIF3F, SNHG32, S100PBP, TERF2, NKAP, MIRLET7I, ECE2, KIF21A,
SNORA70, RILP, CEBPB, PARL, ARL2-SNX15, HMMR, RUFY2, FAM216A, NPM1, EXOSC4, WDR27, DDX59, DPY19L3, SLC35A3, ZCCHC7, MIR3687-1, CTDP1, MFSD11, RPL7L1, PYCR2, H4C9, HMGN2, METTL18, ENO1-AS1, H2AC6,
FRG1, PUS10, SPRED1, ADPRS, NSMAF, SDAD1, ANKRD30BL, LOC100506548, UBE2L3, MTOR, VPS36, NEMP2, ZNF581, NCSTN, MIR93, SNORA14B, SNORD27, ST7, CCNT2, SNORD43, TACC3, PSMB7, HDAC6, BMI1, ELAVL3,
ZYX, EIF1, TRAM1, CDCA3, KIAA1143, INTS5, CD55, LAMTOR2, NDUFA1, MIR3188, KIF22, SNORD12, ADAM17, ZNF740, AARS2, SRRM2, CEP170, TMEM74, MYL12B, FUCA2, NOP16, RPS7, TRIM41, PDAP1, MRPL13,
SMG7, SLC44A1, CCDC97, NUS1, R3HCC1, SKP2, AFG1L, RABGGTB, IPPK, RPS3A, TBC1D13, UBE2V2, ZBTB7A, HMGXB3, PABPC1, TXNIP, RPS20, REST, POLR3C, ABCA17P, TPI1P2, ADARB1, TTC5, CDKN2AIP, SRSF7,
METTL5, HADHB, SRP19, CBS, VPS25, CITED2, SACK1E, ZMPSTE24, PRPF40A, DEF8, SLC33A2, RNF123, HSPE1-MOB4, RNF19A, POLDIP2, SLC7A6OS, KEAP1, SNORD31, CCNT1, PGBD2, DMAP1, SNORA71A, EXD2, CFAP97, ZNF497,
ANKRD13C, SFT2D3, HMBOX1, ZNF16, RIOK1, NR1H2, UBE3B, PSMB1, NSUN4, PHB2, FAM168A, SNORA6, HIPK3, KBTBD2, NIPBL, MIR4515, SNORD35A, MDM4, PPP6R3, DCAF10, COXFA4, EZH2, LOC100287042, SPCS3, MAF1,
SNRNP200, OCIAD1, H4C1, SLC4A1AP, SNHG5, DNAJB2, ZNF224, NME3, GPN3, SCN9A, AHCTF1, LOC728743, ZBTB4, RRAS, KLF11, ANP32B, BKGD, NIF3L1, POLR3E, SFPQ, EP400P1, ITPR1, ZNF195, FBXW11, DRAP1,
FOSL1, LIG4, DDIT3, MIR425, CCT7, CAP1, RPS13, CYP20A1, PAFAH2, TRIM13, GSPT1, MIF4GD, PARP12, VTA1, SNORD93, POLR3G, ANTKMT, SNORD56, ZNF768, CDKL3, VWA8, NOSIP, DAZAP2, SSNA1, GALK2,
FTH1, TMEM68, AGAP3, TRUB2, ZYG11A, CAGE1, UBE2G1, PHF19, GCN1, INTS4, DHX9, SLC4A2, DPP8, STRADA, HINT3, ZGPAT, CAPRIN1, PGRMC2, EEF1AKMT2, HNRNPD, SKIL, NME1, TXNDC9, SUMO2, COPS7A,
NFYC, REPIN1, CLTC, CCDC80, H4C8, MAD2L1BP, TLCD1, GATAD1, SEC22B, CCDC102B, UROD, MLLT10, TM9SF3, AZI2, SNORA71E, LDHA, LOC100507557, YKT6, SNORD76, SUGT1, KLHL20, RNF214, CNBP, TOP3B, SNORD101,
CCDC71L, SNORD77, SCRIB, ERP44, KIF15, SQSTM1, CEP85L, EZR, PLEKHG4, PPIL1, INTS12, CENPS, IGF2BP3, SLC9D1, ASF1A, TAF9, N4BP3, TNFRSF12A, ARID1A, KYAT3, MED15, ZNF280C, TACO1, STX16, AKR7A2,
EMC4, POLE3, VPS29, MCM3AP, NUP153, CLSPN, SUGCT, LOC100272217, NCKAP1, RBM39, LAS1L, TXLNA, TTC33, CCDC85B, RPLP0, TIMM10, KMT2C, ING5, EGR1, RNU6ATAC, KCTD5, USP48, BBS1, SIRT5, ZNF140,
VPS45, CDK5RAP1, EPCIP-AS1, USP33, FAF1, RGS5, H1-10-AS1, NDUFB3, RPS23, RINT1, MEPCE, ZNF837, RBM28, RNF113A, CEP295, PGAM5, PRSS27, SLC20A2, TTC4, POFUT1, GBA2, ZER1, GOT2, SRCAP, MIR4707,
NACC1, MED14, TASOR2, COG2, ECHDC1, RANBP2, DHX33, GTF2H2C, WDR45B, TRNT1, GTPBP3, NCBP1, THUMPD1, NARF, H2AZ1, NUCKS1, NPAS4, UBE2D2, PIEZO1, ZNF473, ARIH2OS, RTTN, GSR, RPL41, FBXO28,
CPSF1, MRPL20, WDR25, ARID2, SLBP, MIR3613, SNORD110, ZNF787, C2CD5, SMARCD1, NCOR1, TMEM69, BIRC2, ZNF398, RABGAP1L, HTRA2, DDX55, HSP90AB1, CEP44, RPL29, YES1, LOC100289230, SNORA44, PER1, FARS2,
SETD5, PTBP1, PPIL4, CWC27, SNORD45C, FRA10AC1, ZNF341, ZHX1, PSMD14, TMEM129, CSKMT, LARP1B, ARL6IP4, ARHGAP4, MIR1292, MRPL16, ZNF276, KLHL15, FANCM, CYP4V2, TRMU, REX1BD, STOML1, MAZ, HNRNPA1P10,
RBBP5, ZBTB45, PLEKHJ1, NSA2, SNORD99, SDCCAG8, NOL7, MEIG1, SNORD50A, LINC00273, CREBZF, MIR1226, H2BC5, MYLIP, TBPL1, SDE2, FAM114A2, RPL35A, SNORA17A, WDPCP, USP3, NDUFC2, CCNA2, TOB2P1, GOLGA1,
NABP1, RPL11, SNHG1, ACTB, C3orf18, FIS1, COPS4, MIR19A, CDK5RAP3, MEMO1, LSG1, POGLUT3, POU2F3, MIR4638, MIR3191, PARP2, KBTBD4, SUPT7L, MIR4505, MSH4, RPPH1, ADAT2, TRA2B, OR51B5, MYBL1,
ZNF467, SNORD26, NR1D2, DDX19A, PTBP3, ZCCHC4, GFER, SSR1, MIR3143, DNAJB4, KBTBD7, SNORD12B, RFESD, AP4S1, FEM1B, IFT56, PRPF3, COA6, CSE1L, H4C5, RNF6, CENPT, EIF2D, OGFOD2, SNORD50B,
ZNF800, DXO, LRRC10B, AMD1, COPS7B, INO80B-WBP1, SNHG9, KIF9, PYGM, CHCHD2, SNORD42B, ZNF436, NBN, SLC25A5-AS1, FKBP8, API5, HMGB2, LAGE3, LOC100506804, C11orf68, CLPB, ZNF142, ZNFX1, SYCE2, NUDCD3,
COQ3, H2AC13, SLC16A1, MIR3912, GABPA, PSMD3, VWDE, SECISBP2, MBTPS2, ANKRD13C-DT, SNRPE, DIAPH1, ZC3H12C, SERBP1, DNAJC16, MYO19, TMEM242, FKBP3, RPL15, EPB41L4A-AS1, SLC7A11, CDC16, MTERF4, SEH1L, RPL36A-HNRNPH2,
PEX26, AGO3, PKN2, SNRPB, RPL32P3, SLC39A10, STX16-NPEPL1, RAD17, TGS1, OARD1, TRPC4AP, VIRMA, MAPT, VPS9D1, SNORD22, MALAT1, SNAPC4, OGT, SRRM3, RNF216, HMGN4, CAPRIN2, PFKM, SDHAF3, AQR,
MRPL21, DLEU2, MKRN1, TSSC4, UCHL5, BAZ2A, TRIM24, NELFB, PDIA4, ENY2, ZNF496, EIF4H, GART, EYA3, SNHG7, RCOR3, PRP4K, ZNF579, SNORA61, ALG3, FSCN1, KPNA5, MRPL12, ELL2, DCPH1,
CCDC57, SAR1B, EIF2B1, DNAJC24, SLC66A1, NFKBIL1, PTMA, SNHG12, PHKA2, INAFM1, SERPINI1, PPIL3, HP1BP3, EEF1A1, GMPS, WDR11, PNPLA8, GMEB2, MBLAC2, SF3A2, PABPC4, MIR663B, DHX8, ARK2N, FMC1,
RHAG, GPS2, APBB3, ZHX1-C8orf76, EME2, FAM138E, SNRPD3, PIGZ, SNORD87, HBP1, H1-10, MED18
